TMEM199 (Homo sapiens): relations recorded in MSigDB transcription factor motif sets

TMEM199 has its expression controlled by ELK1; SP1; SREBF1; TCF3.